microRNA set: MKLN1
Species: Homo sapiens
Database: miEAA, NPInter mature

microRNAs (59):
hsa-miR-526b-3p hsa-miR-188-3p hsa-miR-520a-5p hsa-miR-4295 hsa-miR-4266 hsa-miR-106a-3p hsa-miR-186-3p hsa-miR-195-3p hsa-miR-130b-3p hsa-miR-204-3p hsa-miR-200b-5p hsa-miR-4262 hsa-miR-520b-3p hsa-miR-302d-3p hsa-miR-155-3p hsa-miR-429 hsa-miR-335-3p hsa-miR-758-3p hsa-miR-129-5p hsa-miR-16-1-3p hsa-miR-302a-3p hsa-miR-301b-3p hsa-miR-211-3p hsa-miR-146a-3p hsa-miR-520e-3p
hsa-miR-6866-3p hsa-miR-346 hsa-miR-372-3p hsa-miR-181b-3p hsa-miR-488-3p hsa-miR-205-5p hsa-miR-142-3p hsa-miR-320b hsa-miR-106b-3p hsa-miR-301a-3p hsa-miR-146b-5p hsa-miR-520c-3p hsa-miR-520d-5p hsa-miR-93-3p hsa-miR-519d-3p hsa-miR-373-3p hsa-miR-302b-3p hsa-miR-765 hsa-miR-200c-3p hsa-miR-543 hsa-miR-130a-3p hsa-miR-20b-3p hsa-miR-100-5p hsa-miR-302e hsa-miR-202-3p
hsa-miR-154-3p hsa-miR-7-2-3p hsa-miR-493-5p hsa-miR-520f-3p hsa-miR-384 hsa-miR-454-3p hsa-miR-3666 hsa-miR-7153-5p hsa-miR-324-3p
